Organism: Saccharomyces cerevisiae S288C
Source: Gene Ontology annotations
Aspect: biological process
Evidence codes: IBA biological aspect of ancestor; IDA direct assay; IEA electronic annotation; IGI genetic interaction; IMP mutant phenotype; ISS sequence or structural similarity

Genes annotated directly (32):
- CEG1 (mRNA guanylyltransferase): involved in, IMP PMID:27348091
- LHP1: involved in, IMP PMID:9150139
- LSM2 (Sm-like protein LSM2): involved in, IMP PMID:12077351
- LSM3 (U4/U6-U5 snRNP complex subunit LSM3): involved in, IMP PMID:12077351
- LSM4 (U6 snRNA complex subunit LSM4): involved in, IMP PMID:12077351
- LSM5 (RNA-binding protein LSM5): involved in, IMP PMID:12077351
- LSM6 (U4/U6-U5 snRNP complex subunit LSM6): involved in, IMP PMID:12077351
- LSM7 (Sm-like protein LSM7): involved in, IMP PMID:12077351
- LSM8 (U4/U6-U5 snRNP complex subunit LSM8): involved in, IMP PMID:12077351
- MEX67 (Mex67p): involved in, IMP (part of tRNA export from nucleus) PMID:29212662
- MSK1 (lysine--tRNA ligase MSK1): involved in, IDA PMID:17560369
- MTR2 (Mtr2p): involved in, IMP (part of tRNA export from nucleus) PMID:29212662
- POP1 (ribonuclease P/MRP protein subunit POP1): involved in, IMP PMID:7926742
- POP3 (Pop3p): involved in, IMP PMID:9029160; IEA; IBA
- POP4 (RNase P/RNase MRP complex subunit): involved in, IMP PMID:9085845; IEA
- POP5 (RNA-binding protein POP5): involved in, IMP PMID:9620854; IBA; IEA
- POP6 (ribonuclease P/MRP protein subunit POP6): involved in, IMP PMID:9620854
- POP7 (ribonuclease P/MRP protein subunit POP7): involved in, IMP PMID:9618478; IMP PMID:9620854
- POP8 (ribonuclease P): involved in, IMP PMID:9620854; IEA; IBA
- PTA1 (RNA-processing protein PTA1): involved in, IMP PMID:1508188
- RPM1 (ncRNA): involved in, IDA PMID:11522833
- RPP1: involved in, IMP PMID:9353260; IMP PMID:9620854; IEA; IBA
- RPR1 (ncRNA): involved in, IMP PMID:1990278; IDA PMID:9620854; IEA
- RPR2 (ribonuclease P protein subunit RPR2): involved in, IMP PMID:9620854; IBA
- SEN1 (DNA/RNA helicase SEN1): involved in, IMP PMID:9365256
- SEN2: involved in, IBA
- SMM1 (tRNA-dihydrouridine(20) synthase (NAD(+))): involved in, IGI with tD(GUC)Q PMID:12559567; IEA
- SNM1 (Snm1p): involved in, IBA
- SWM2 (Swm2p): involved in, IMP PMID:27348091
- TGS1 (RNA methyltransferase): involved in, IMP PMID:27348091
- THG1: involved in, ISS
- TRM1: involved in, IEA; IBA

Genes annotated directly: involved in, IEA (12):
- TRM2
- MTO1
- TYW1
- NCS6 (Ncs6p)
- DUS4
- TRM7
- TRM13
- MOD5
- DUS1
- TRZ1 (tRNase Z)
- SLM3 (tRNA-5-taurinomethyluridine 2-sulfurtransferase)
- DUS3

Complexes and other annotated entities (1):
- LSM2-8 complex: involved in, IMP PMID:12077351

Further genes annotated to more specific terms (89):
ABP140, AIR2, ATS1, BUD32, CBR1, CCA1, CFD1, CGI121, CIA1, CLP1, DEG1, ELP2, ELP3, ELP4, ELP6, FMT1, GCD10, GCD14, GEP5, GON7, HRR25, IKI1, IKI3, ISU1, ISU2,
KAE1, KRE33, KTI11, KTI12, MSS1, NAB3, NBP35, NCL1, NCS2, NFS1, NRD1, PAP2, PCC1, PDL32, PET130, PET309, POA1, PPM2, PSP2, PTC1, PUS1, PUS2, PUS4, PUS6, PUS7,
PUS9, QRI7, RIB2, RIT1, RNH70, RPM2, RRG1, RRG8, RTT10, SAP185, SAP190, SEN15, SEN34, SEN54, SIT4, SUA5, TAD1, TAD2, TAD3, TAN1, TCD1, TCD2, TPT1, TRL1, TRM10,
TRM11, TRM112, TRM12, TRM3, TRM44, TRM5, TRM732, TRM8, TRM82, TRM9, TUM1, TYW3, UBA4, URM1

GO term: tRNA processing
The process in which a pre-tRNA molecule is converted to a mature tRNA, ready for addition of an aminoacyl group.
Identifier: GO:0008033
Synonyms: tRNA maturation
Parent terms: is a RNA processing; is a tRNA metabolic process
Child terms with annotated genes: tRNA splicing, via endonucleolytic cleavage and ligation (10); tRNA modification (83); tRNA 3'-end processing (6); mitochondrial tRNA processing (12); tRNA 5'-end processing (17)
